Disease: X-linked spermatogenic failure 6
Species: Homo sapiens
Database: Rat Genome Database disease ontology annotations
Description: A spermatogenic failure characterized by asthenoteratozoospermia with multiple morphologic abnormalities of the sperm flagella that has material basis in hemizygous mutation in the USP26 gene on chromosome Xq26.2.
Identifier: DOID:0070597
Synonyms: SPGFX6; USP26-RELATED CONDITION
Parent terms: is a X-linked monogenic disease; is a spermatogenic failure
Evidence codes: IAGP association of genotype and phenotype

Genes annotated directly (1):
- USP26 (ubiquitin specific peptidase 26): IAGP from ClinVar; IAGP from OMIM; IAGP from ClinVar PMID:25741868; 1 more
